Organism: Candida albicans SC5314
Source: Gene Ontology annotations
Aspect: cellular component
Evidence codes: IDA direct assay

Genes annotated directly (6):
- YPT31 (Rab family GTPase): part of, IDA PMID:34607458
- SEC4 (Rab family GTPase): part of, IDA PMID:20693302
- MLC1 (Mlc1p): part of, IDA PMID:15976451; IDA PMID:34607458
- CDC42 (Rho family GTPase): part of, IDA PMID:15976451
- BNI1 (formin): part of, IDA PMID:15976451; IDA PMID:16215178
- SEC2 (guanine nucleotide exchange factor): part of, IDA PMID:20639857

GO term: spitzenkorper
Structure within the hyphal tip of filamentous fungi that acts as an organizing center for hyphal tip growth; may function to supply vesicles to the elongating tip and/or to organize cytoskeletal microfilaments.
Identifier: GO:0031521
Parent terms: is a protein-containing complex; part of hyphal tip; part of endomembrane system
